# regulation of Cdc42 protein signal transduction

Organism: Homo sapiens
Source: Gene Ontology annotations
Aspect: biological process
Evidence codes: IBA biological aspect of ancestor; IDA direct assay; IEA electronic annotation; IMP mutant phenotype; ISS sequence or structural similarity

Any process that modulates the frequency, rate or extent of Cdc42 protein signal transduction.

Genes annotated directly (12):
- ABCA1 (ATP binding cassette subfamily A member 1): involved in, IMP PMID:16443932
- ABL1 (ABL proto-oncogene 1, non-receptor tyrosine kinase): involved in, IMP (part of neuropilin signaling pathway; part of integrin-mediated signaling pathway) PMID:26051942
- APOA1 (apolipoprotein A1): involved in, IDA PMID:16443932
- APOC3 (apolipoprotein C3): involved in, IDA PMID:16443932
- APOE (apolipoprotein E): involved in, IDA PMID:16443932
- ARHGEF16 (Rho guanine nucleotide exchange factor 16): involved in, IDA PMID:21139582; IBA
- CCL19 (C-C motif chemokine ligand 19): involved in, ISS
- CCR7 (C-C motif chemokine receptor 7): involved in, ISS; IEA
- NRP1 (neuropilin 1): involved in, IMP (part of neuropilin signaling pathway; part of integrin-mediated signaling pathway) PMID:26051942; IEA
- RALBP1 (ralA binding protein 1): involved in, ISS
- RIT2 (Ras like without CAAX 2): involved in, ISS (part of positive regulation of neuron projection development); IEA
- TAX1BP3 (Tax1 binding protein 3): involved in, IDA PMID:21139582

Identifier: GO:0032489
Parent terms: is a regulation of Rho protein signal transduction
Regulates: regulates Cdc42 protein signal transduction
